regulation of L-glutamine biosynthetic process
Escherichia coli K-12, Gene Ontology annotations

Any process that modulates the rate, frequency or extent of L-glutamine biosynthesis.

Identifier: GO:0062132
Parent terms: is a regulation of small molecule metabolic process; is a regulation of amino acid biosynthetic process
Regulates: regulates L-glutamine biosynthetic process
Aspect: biological process
Evidence codes: IBA biological aspect of ancestor; IDA direct assay; IEA electronic annotation

Genes annotated directly (1):
- glnE (fused glutamine synthetase deadenylase/glutamine synthetase adenylyltransferase): involved in, IDA PMID:8412694; IBA; IEA
